Organism: Homo sapiens
Source: Harmonizome dataset CCLE Cell Line Gene Expression Profiles
Set type: cell line
Association: gene-cell line associations by differential expression of gene across cell lines
Measurement: gene expression by microarray

High expression (313):
LOC339666 OR2B2 LRIT1 MCHR2 OR10C1 OR1A2 HAS1 LOC100507156 VN1R5 C11orf87 LOC100507513 LOC100130264 STOML3 LOC100506526 DNAJC5G WFDC13 TAS2R9 FCN3 LOC100271832 ERMN LOC283038 POTEKP LINC01148 TEX26 LOC253573
TMEM225 LINC00293 TAS2R41 TPD52L3 SLC2A4 LOC388942 LOC285847 LINC00161 PGLYRP3 G6PC1 SPAG11B FHL5 FMO2 ZNF32-AS3 SP7 TRAV12-3 CYP11B1 BRD7P3 MAS1L RNF133 TMEM72-AS1 OR1A1 LOC729506 GRM7 CC2D2B
SLC35B3 TTLL10 OR7C1 UNC45B AKAP4 RGS3 GALNT1 KRTAP1-5 PENK CTRC LINC01587 LOC100506797 PWRN1 OR5P2 CMKLR2 CCDC92 NXNL2 VMO1 ZSWIM2 C1QTNF9 GJD3 IL1RAPL2 LOC100505716 SLC9B1 OR1C1
TRAV16 CCL8 EXD1 KRTAP1-1 LOC100128164 TMCO5A APOL5 GABRA6 LINC00309 BBOF1 AZGP1P1 HERC4 LOC284661 IL9 CCL13 DPPA5 SPMIP2 OR10H2 LOC100506571 BRWD1-AS1 PDLIM5 TGM7 GPR21 LINC03122 KDELR3
LINC00092 GLYAT RETNLB SPEF1 LOC400940 FREM3 C11orf42 AVPR1B EBF2 GCNT7 KRTAP8-1 KCNS2 SLC22A11 CACNG3 REXO6P CYLC1 POM121L9P HTR1E HRH4 SPATA25 KRT38 USP26 HMGB4 CSTL1 ADAMTS2
LOC645188 CRMA KCNA6 CDC20B LY6G6E EDDM3A NLRP10 OR5I1 NGF PLPP3 CNGA3 LOC100506406 PLIN1 SSMEM1 CSN3 ELN ANGPTL7 LOC100507165 NEK7 TRPC4 NKAPL LOC100505515 FMO3 GZMK SPMAP2
MEP1B KRTAP13-1 WFDC9 ADCY4 GCNT4 CLEC3B CD1B RAB23 EFCAB5 COL25A1 TAGLN GGN LOC100652824 KCNK2 NAGK CMKLR1 LOC146513 CXCL12 IBSP CLMP LINC00474 DOCK5 ARHGEF38 PHKA1-AS1 ABCC12
CECR3 LOC100286922 FGF7 IL26 RPTN PDLIM2 KRTAP19-3 ZC3H13 SLC22A7 SERPINB8 SCUBE3 LOC643923 MEDAG TBC1D19 STAM2 MROH9 ADGRL4 NXPE4 MAGEB3 FRG2C SOCS5 FLJ39080 LINC00619 KRT34 OR51B2
XYLT1 C3P1 OR8B2 ANXA2P1 LOC729173 KRTAP4-12 ACTA2 SPATA22 LINC00597 CSRP1 TAS2R50 KY SYNC GGACT TMEM200A FHIP2A SGTB CLDN17 KCTD10 LOC1720 LOC100506172 TAAR3P LOC643355 MTMR8 LOC100130331
BRS3 RRH LOC100130452 SPAM1 NEFM SCFD2 LOC100507480 DNAJC9-AS1 TRAV5 PGBD3 IGF2-AS PTX3 ACAN B4GALNT2 GMNC TTTY11 SLC23A3 SLCO1C1 STX12 ART5 UBE2NL KCTD12 CATSPERE ADAMTS1 SPATA42
KRTAP10-11 LOC286177 MOCS1 OR7A5 PDE6H GK2 GRM6 SUGCT SELE LINC00307 APOBEC3F FHL2 CFAP300 AQP2 MAGI2-AS3 PZP DHRS7C CDK15 ANKAR CNEP1R1 SNORD114-3 TBC1D29P KBTBD12 LPAR1 MUSK
PLPP7 OR2F2 TPM2 HAS2 CTNNA3 RGS4 AK5 PPP1R2C KLF14 ADAM18 PRSS55 NPAS4 CLRN1 NPR3 CTAGE1 AQP4-AS1 CLDND2 FSHR C1orf54 BPIFB2 SAMD3 PLCZ1 ITGA10 CHRND LOC401134
CLXN SAG CCN4 TAAR9 RCN3 PAPPA2 ANKRD26P3 HHATL ABI3BP PRR16 NFATC4 HAND2-AS1 TRPV3

Low expression (182):
H3C8, ACSM1, ZNF646, LBX1, OBP2B, IGLON5, IGLV4-60, LOC100506358, LY6H, PLA2G4F, MIDN, DPEP1, ZNF609, WDCP, SMG7, ZNF296, ACACA, CBFA2T2, ZFP41, SNRNP200, TBL1Y, SUPT5H, AVP, CPXM1, TRAF2,
RLN1, CELSR3, UBR4, CHERP, PELP1, SPTBN2, H4C4, LOC100505666, GRM4, RRP1B, KCNAB3, TBR1, PRKDC, SYNGR2, LINC01023, FLJ22184, ARMC7, PRR30, DIP2B, DNAJB8, INHA, SEMA3D, LOC100506469, SNX27, PRPF6,
RNF44, PITX3, DGKD, FCSK, MED12, CMIP, FOXK1, LAMC3, NOC2L, PRRC2A, BAZ2A, PRRC2B, USP21, HCFC1, ZIM3, HELZ, FAM181A-AS1, CLDN9, SLC67A2, FAAH, LOC100129917, CPNE6, NACC1, TAF4, SMARCD2,
CHD8, ADRA1B, ADAR, DNAH2, AKAP1, COQ8B, CLEC16A, RGS16, POLR1B, CAPZA3, TSEN54, DHODH, HUWE1, ISX, PHOSPHO1, GCN1, LOC644794, ASGR1, GGA3, C16orf89, CNOT6, RNF151, ADAM17, EXOSC5, DHRS11,
CFTR, FGF16, GTF2E1, LOC100507033, LOC148696, ITGB7, PRKD2, GDAP1L1, LIME1, QTRT2, SLC5A6, RBM12B, TOP1MT, EWSR1, GLE1, CIMAP1B, HNRNPK, GLI4, ADNP, RPRD2, FHDC1, DNAJC14, TRBV10-2, INTS2, SPIRE2,
FOLR2, ERN1, SCARB1, PRRC2C, UBE2O, TRAV21, RBP4, ZBTB48, TM9SF4, SMG1, KISS1, AP1G2, PEX5, TMEM205, LINC00528, PDIA2, RALGAPB, SPPL3, TFDP3, BTBD17, H2AC4, RBP7, SART3, TCOF1, STPG3,
CCNJL, MCM9, RPS6KA1, NELFA, ATP2A1, TIGD1, AMH, AP1B1, NMUR1, ALKBH4, PUM1, GTF3C1, YTHDF1, CPSF1, NCOA6, DHTKD1, NOLC1, GPD1, CHGB, MAPK4, SNX10, C14orf93, FAM215A, KDM6B, ZBED10P,
GUCA2A, SCAF1, TSPAN11, AGR3, TRIT1, L3MBTL1, ILF3

Gene set: HS870T
